Organism: Homo sapiens
Source: Harmonizome dataset Sanger Dependency Map Cancer Cell Line Proteomics
Set type: cell line
Association: gene-cell line associations by differential expression of genes across cell lines
Measurement: protein expression by mass spectrometry

Higher abundance (100):
ZNF579 SLC4A2 SKP1 NMRK2 ARHGAP26 NEK9 EML4 ZBTB32 PKP1 SLC4A7 GINS1 EIF6 TXNDC12 DR1 FAM20B SAP30BP NDUFAB1 POLR2I RPS19P3 BRCC3 HMGN4 KIF23 SUMO1 SEPHS1P7 MZT2B
HPGD HDAC7 KIAA0319L GEMIN6 ANXA4 MCRIP2 FLVCR1 NYX SUSD5 SLC39A10 CBX1 CANX CUTA SDF4 GATC BLOC1S2 MORF4L1 KRT75 SEMA4B IPO8 FLG RALB PRDX3 PFDN4 IGFBP6
RIF1 BANF1 APLP2 ITGB1 CLTB KRT33B CNPY2 CST3 NELFB PROCR C11orf58 BAG5 ARNT COX19 EHMT2 C15orf40 TAGLN3 CDC26 PPM1D PPME1 CASP8AP2 NPM1 NPC1 RPLP2 AKAP12
NSFL1C OSBPL9 MRPL12 CAAP1 ATRAID ABT1 EPN1 LRP8 NUP62 EZR ORC4 MRGBP CYB5B GAPVD1 MAOA MAP2K4 SF3B4 DNAJC13 NHERF1 TIMCC LOC105376797 CAST IGFBP7 S100A13 DHODH

Lower abundance (100):
- ABCB7 (ATP binding cassette subfamily B member 7)
- ACOT8 (acyl-CoA thioesterase 8)
- ACOX3 (acyl-CoA oxidase 3, pristanoyl)
- AKAP9 (A-kinase anchoring protein 9)
- ANKRD17 (ankyrin repeat domain 17)
- ANXA3 (annexin A3)
- AP1S1 (adaptor related protein complex 1 subunit sigma 1)
- APOOL (apolipoprotein O like)
- BUD13 (BUD13 spliceosome associated protein)
- CARM1 (coactivator associated arginine methyltransferase 1)
- CDC34 (cell division cycle 34, ubiquitin conjugating enzyme)
- CDCA2 (cell division cycle associated 2)
- CDH3 (cadherin 3)
- CDK16 (cyclin dependent kinase 16)
- CDK2 (cyclin dependent kinase 2)
- CLK3 (CDC like kinase 3)
- CMAS (cytidine monophosphate N-acetylneuraminic acid synthetase)
- COL1A1 (collagen type I alpha 1 chain)
- CUEDC2 (CUE domain containing 2)
- DCDC2 (doublecortin domain containing 2)
- DDX60 (DExD/H-box helicase 60)
- DHX15 (DEAH-box helicase 15)
- DNAJC16 (DnaJ heat shock protein family (Hsp40) member C16)
- EIF1AD (eukaryotic translation initiation factor 1A domain containing)
- EIF2B2 (eukaryotic translation initiation factor 2B subunit beta)
- ETV6 (ETS variant transcription factor 6)
- GALNS (galactosamine (N-acetyl)-6-sulfatase)
- GAMT (guanidinoacetate N-methyltransferase)
- GAR1 (GAR1 ribonucleoprotein)
- GCG (glucagon)
- GNE (glucosamine (UDP-N-acetyl)-2-epimerase/N-acetylmannosamine kinase)
- GPSM1 (G protein signaling modulator 1)
- HMGCL (3-hydroxy-3-methylglutaryl-CoA lyase)
- HMGCS1 (3-hydroxy-3-methylglutaryl-CoA synthase 1)
- HSPB8 (heat shock protein family B (small) member 8)
- ILF2 (interleukin enhancer binding factor 2)
- ILF3 (interleukin enhancer binding factor 3)
- IPO9 (importin 9)
- IREB2 (iron responsive element binding protein 2)
- KIF15 (kinesin family member 15)
- KIFBP (kinesin family binding protein)
- LCN2 (lipocalin 2)
- LDAH (lipid droplet associated hydrolase)
- LIPA (lipase A, lysosomal acid type)
- LRRC57 (leucine rich repeat containing 57)
- LXN (latexin)
- MED18 (mediator complex subunit 18)
- MED6 (mediator complex subunit 6)
- MID1 (midline 1)
- MMP15 (matrix metallopeptidase 15)
- MPLKIP (M-phase specific PLK1 interacting protein)
- MRI1 (methylthioribose-1-phosphate isomerase 1)
- MRPS24 (mitochondrial ribosomal protein S24)
- MTA1 (metastasis associated 1)
- MTMR1 (myotubularin related protein 1)
- NDC1 (NDC1 transmembrane nucleoporin)
- NSMCE4A (NSE4A component of SMC5/6 complex)
- NSUN4 (NOP2/Sun RNA methyltransferase 4)
- NUP188 (nucleoporin 188)
- NUP88 (nucleoporin 88)
- PAFAH1B1 (platelet activating factor acetylhydrolase 1b regulatory subunit 1)
- PBRM1 (polybromo 1)
- PCNT (pericentrin)
- POLR2A (RNA polymerase II subunit A)
- POLR2E (RNA polymerase II, I and III subunit E)
- POLR2G (RNA polymerase II subunit G)
- PPP1R12BP1 (protein phosphatase 1 regulatory subunit 12B pseudogene 1)
- PRPF8 (pre-mRNA processing factor 8)
- PSMG4 (proteasome assembly chaperone 4)
- PTRH1 (peptidyl-tRNA hydrolase 1 homolog)
- RBM34 (RNA binding motif protein 34)
- RBM42 (RNA binding motif protein 42)
- RCC1 (regulator of chromosome condensation 1)
- RPS24 (ribosomal protein S24)
- RPS6KA3 (ribosomal protein S6 kinase A3)
- S100A14 (S100 calcium binding protein A14)
- SELENBP1 (selenium binding protein 1)
- SLC30A9 (solute carrier family 30 member 9)
- SMARCB1 (SWI/SNF related BAF chromatin remodeling complex subunit B1)
- SMARCD1 (SWI/SNF related BAF chromatin remodeling complex subunit D1)
- SMARCD2 (SWI/SNF related BAF chromatin remodeling complex subunit D2)
- SNRNP40 (small nuclear ribonucleoprotein U5 subunit 40)
- SNRPD1 (small nuclear ribonucleoprotein D1 polypeptide)
- SPC25 (SPC25 component of NDC80 kinetochore complex)
- SPON1 (spondin 1)
- SRSF4 (serine and arginine rich splicing factor 4)
- SRSF5 (serine and arginine rich splicing factor 5)
- STX10 (syntaxin 10)
- TBL3 (transducin beta like 3)
- TMEM192 (transmembrane protein 192)
- TSLIG3A (tRNA splicing ligase complex subunit 3A)
- TTC9C (tetratricopeptide repeat domain 9C)
- TTTY16 (testis expressed transcript, Y-linked 16)
- TYK2 (tyrosine kinase 2)
- UBE2H (ubiquitin conjugating enzyme E2 H)
- UBE2O (ubiquitin conjugating enzyme E2 O)
- VIL1 (villin 1)
- VRK1 (VRK serine/threonine kinase 1)
- WDR5 (WD repeat domain 5)
- ZNF248 (zinc finger protein 248)

Set: NCI-H2405
cell line derived from Non-Small Cell Lung Carcinoma Metastasis (Cell Model Passports, SIDM00724)
Link: https://cellmodelpassports.sanger.ac.uk/passports/SIDM00724
